Organism: Homo sapiens
Source: KEA3, STRING library
Content: functional partners from STRING

Associated proteins (579):
A1BG-AS1 ACE2 ACTA1 ACTA2 ACTB ACTC1 ACTG1 ACTG2 ADGB ADGRB3 ADRM1 AGA AKT1 ALB ALKBH4 ALPK1 ALPK3 ANK1 ANK2 ANK3 ANO1 ANO2 ANXA1 APH1A APH1B
APOE APP AQP3 AR ARL13B ARL15 ASIC1 ASIC2 ASIC3 ASIC4 ATF6 ATG12 ATM ATP12A ATP13A2 ATP2A3 ATP2B2 ATP4A ATRN ATRNL1 AXIN1 AZIN1 BACE1 BDNF BDP1
BGLAP BICRA BLOC1S5 BMP2 BMP7 BNIP5 BSND BTAF1 C9orf72 CA2 CAB39L CACNA1B CACNA1C CACNA1D CACNA1F CACNA1G CACNA1H CACNA1I CACNA1S CACNA2D1 CACNA2D2 CACNA2D3 CALCA CAMK1 CAMK1D
CAPN1 CAPN10 CAPN11 CAPN12 CAPN13 CAPN14 CAPN15 CAPN2 CAPN3 CAPN5 CAPN6 CAPN7 CAPN8 CAPN9 CASP1 CASP3 CASP8 CASR CAST CATSPER1 CAV1 CAV3 CCND1 CCNL2 CCNQ
CDAN1 CDH1 CDH17 CDH2 CDK5 CEBPZ CFTR CGNL1 CHD9 CHMP4B CHRNA6 CHRNE CIMAP1A CIMAP1B CISH CLCC1 CLCN3 CLCNKB CLDN16 CLDN19 CLIC1 CNGA1 CNGA2 CNGA3 CNGA4
CNNM1 CNNM2 CNNM3 CNNM4 COL28A1 CREB1 CREBBP CRYAA CRYBB1 CSN3 CSNK1A1 CTNNA1 CTNNB1 CUL4B CYCS CYP19A1 CYP2B6 DAPK1 DAPK3 DDX3X DECR1 DHDDS DLL1 DMTN DNAJC6
DOLPP1 DRD5 DTWD1 DVL3 EEF1AKMT1 EEF2 EEF2K EGF EGFR EIF2B2 EIF2S1 ELAPOR2 EP300 EPHA2 ERBB4 ERBIN ERN1 EVC2 EXOC5 FBXO11 FEZF2 FGF17 FIGN FMR1 FN1
FOS FREM2 FTSJ1 FXYD2 FYCO1 FYTTD1 GAA GAK GAPDH GATA3 GCA GCK GDF5 GEM GFAP GGCX GJA1 GJA8 GLIS2 GLRB GNA11 GNA14 GNA15 GNAQ GNAT1
GNAT2 GNAT3 GPBP1 GPNMB GPRC6A GPX3 GPX6 GPX7 GPX8 GREM1 GRIN2B GRM1 GRM6 GSK3A GSN H3-4 H3-7 HCN3 HCN4 HDAC4 HDAC5 HDAC7 HDAC8 HDAC9 HELLS
HES5 HIBADH HNRNPD HNRNPDL HRAS HSPA12A HSPA12B HSPA4 HSPA5 ICAM5 IL18 IL6 INPP4B INS IRX5 ITGAE ITPKA ITPKB ITPR1 ITPR2 ITPR3 JAG2 JAK2 KAT2A KAT2B
KAT6A KCNA1 KCNA2 KCNA3 KCNA4 KCNA5 KCNB1 KCNC1 KCNC4 KCND1 KCND2 KCND3 KCNH1 KCNH2 KCNIP1 KCNJ1 KCNJ10 KCNJ12 KCNJ3 KCNK1 KCNK18 KCNK2 KCNK3 KCNK4 KCNK9
KCNMA1 KCNN1 KCNN2 KCNN3 KCNN4 KCNQ1 KCNQ2 KCNQ3 KCNQ4 KCNQ5 KCNV2 KIT KLHL1 KNG1 KRIT1 LAMP1 LARP4B LCK LEF1 LOC102724560 LRRC8A LRRC8B MAGT1 MAPK1 MAPK3
MAPK8 MAPT MARK2 MBP MCHR1 MCOLN1 MCOLN2 MCOLN3 MCPH1 MCU MDK MECOM MELTF MESP2 MFF MGAM MGMT MGP MLKL MME MMGT1 MMP2 MRS2 MTMR6 MTOR
MUC7 MYCN MYH10 MYH11 MYH14 MYH2 MYH6 MYH7 MYH7B MYH9 MYLK MYO1A MYO1B N4BP2 NALCN NCSTN NEURL4 NFATC1 NGF NIPAL1 NIPBL NLRP3 NOS3 NOTCH1 NPHS1
NPHS2 NPR2 NSF NUDT9 ODC1 ORAI1 ORAI2 ORAI3 OSR1 OSTM1 P2RX1 P2RX2 P2RX3 P2RX4 P2RX5 P2RX6 P2RX7 P2RY2 PANX1 PANX3 PARK7 PCDH15 PDS5A PEX7 PGAM5
PHB2 PHGDH PHIP PHPT1 PIEZO1 PIEZO2 PIK3C2A PIK3CA PIK3CB PIK3CD PIK3CG PIKFYVE PIRT PKD1 PKD1L3 PKD2 PKD2L1 PKD2L2 PKDREJ PKN2 PLCB1 PLCB2 PLCB3 PLCG1 PLCG2
PLD1 PLD2 PNISR PNLDC1 PNN POLL POMC POTEE POTEF POTEI POTEJ PPIH PPM1G PPP4R2 PPP4R3B PRKAR2A PRKAR2B PRKD1 PRPF39 PSD3 PSEN1 PSEN2 PSENEN PTH PTK2B
RACK1 RAPGEF4 RBM25 RFX2 RGS17 RGS19 RGS3 RHOA RIF1 RIPK1 RIPK3 RNPEP ROCK1 RPS6KB1 RPS6KB2 RRM1 RUNX2 RYR1 RYR2 RYR3 S100A11 SCAF11 SCD SCD5 SCN11A
SCN5A SCN9A SCNN1G SDC4 SEPTIN7 SGK1 SGK2 SGK3 SHPRH SHROOM2 SHROOM3 SLC11A2 SLC12A1 SLC12A2 SLC12A3 SLC13A1 SLC13A3 SLC20A1 SLC20A2 SLC25A15 SLC30A1 SLC30A2 SLC30A3 SLC30A6 SLC30A7
SLC35F3 SLC39A10 SLC39A14 SLC39A4 SLC39A6 SLC39A8 SLC41A1 SLC41A2 SLC41A3 SLC4A4 SLC8A3 SLC9A1 SLFN14 SLURP1 SMAD2 SMARCAD1 SMCHD1 SNAI2 SNAP29 SNAPIN SOD1 SP3 SP7 SPATA31A3 SPP1
SRC SREK1 STAT3 STC1 STIM1 STIM2 SYK SYT11 SYT12 TAC1 TAOK3 TARDBP TBC1D15 TEX28 TH THADA TMC1 TMC2 TMC3 TMED10 TMEM109 TMEM114 TMOD1 TMOD3 TNF
TP53 TPCN1 TPCN2 TPRA1 TPRN TPST1 TRIM28 TRIM58 TRPA1 TRPC1 TRPC3 TRPC4 TRPC5 TRPC6 TRPM2 TRPM4 TRPM5 TRPM6 TRPM8 TRPV1 TRPV2 TRPV3 TRPV4 TRPV5 TRPV6
TSBP1 TUSC3 TXN TYR UBQLN1 UGT8 UNC80 USP33 USP9X VAMP2 VCAN VMP1 VPS11 VPS25 VPS33A WASHC4 WDTC1 WFS1 WNK1 WT1 XK ZBTB44 ZDHHC17 ZFYVE26 ZMYND8
ZNF451 ZNF638 ZNF804B ZSCAN26

Kinase: TRPM7 (transient receptor potential cation channel subfamily M member 7)
